Organism: Mus musculus
Source: MSigDB 2026.2.Mm, Reactome pathways

Members (26):
- Abcc1 (ATP-binding cassette, sub-family C member 1)
- Abcc2 (ATP-binding cassette, sub-family C member 2)
- Alad (aminolevulinate, delta-, dehydratase)
- Alas1 (aminolevulinic acid synthase 1)
- Alas2 (aminolevulinic acid synthase 2, erythroid)
- Alb (albumin)
- Blvra (biliverdin reductase A)
- Blvrb (biliverdin reductase B)
- Cox10 (heme A:farnesyltransferase cytochrome c oxidase assembly factor 10)
- Cox15 (cytochrome c oxidase assembly protein 15)
- Cpox (coproporphyrinogen oxidase)
- Fabp1 (fatty acid binding protein 1, liver)
- Fech (ferrochelatase)
- Flvcr1 (feline leukemia virus subgroup C cellular receptor 1)
- Gsta3 (glutathione S-transferase, alpha 3)
- Hmbs (hydroxymethylbilane synthase)
- Hmox1 (heme oxygenase 1)
- Hmox2 (heme oxygenase 2)
- Ppox (protoporphyrinogen oxidase)
- Slco1b2 (solute carrier organic anion transporter family, member 1b2)
- Slco2b1 (solute carrier organic anion transporter family, member 2b1)
- Ugt1a1 (UDP glucuronosyltransferase 1 family, polypeptide A1)
- Ugt1a2 (UDP glucuronosyltransferase 1 family, polypeptide A2)
- Ugt1a5 (UDP glucuronosyltransferase 1 family, polypeptide A5)
- Urod (uroporphyrinogen decarboxylase)
- Uros (uroporphyrinogen III synthase)

Gene list: REACTOME_METABOLISM_OF_PORPHYRINS
Metabolism of porphyrins
Exact source: R-MMU-189445
